Organism: Mus musculus
Source: Rat Genome Database disease ontology annotations
Evidence codes: IAGP association of genotype and phenotype; ISO sequence orthology

Genes annotated directly (1):
- Gas2l2 (growth arrest-specific 2 like 2): IAGP from MouseDO; ISO from OMIM; ISO from ClinVar PMID:25741868

Disease: primary ciliary dyskinesia 41
A primary ciliary dyskinesia characterized by hyperkinetic ciliary beat patterns, defects in ciliary orientation, chronic sinusitis, otitis media, and bronchiectasis that has material basis in homozygous or compound heterozygous mutation in the GAS2L2 gene on chromosome 17q12.
Identifier: DOID:0111858
Synonyms: CILD41; GAS2L2-RELATED CONDITION
Parent terms: is a autosomal recessive disease; is a primary ciliary dyskinesia
